Organism: Homo sapiens
Source: DisGeNET, all sources
Class: Finding

Score 0.3 or more (2):
NPPA PDYN

Score 0.1 to 0.3 (9):
- ARG1 (arginase 1)
- EDN1 (endothelin 1)
- ASCL1 (achaete-scute family bHLH transcription factor 1)
- CACNA1S (calcium voltage-gated channel subunit alpha1 S)
- EDN3 (endothelin 3)
- GDNF (glial cell derived neurotrophic factor)
- RET (ret proto-oncogene)
- RYR1 (ryanodine receptor 1)
- PHOX2B (paired like homeobox 2B)

Disease: Hypercapnia
UMLS: C0020440
